Organism: Bos taurus
Source: Gene Ontology annotations
Aspect: molecular function
Evidence codes: IBA biological aspect of ancestor; IEA electronic annotation

Genes annotated directly (3):
- NMRK1: enables, IEA; IBA
- NMRK2: enables, IEA
- UPRT (uracil phosphoribosyltransferase homolog): enables, IBA

GO term: ribosylnicotinamide kinase activity
Catalysis of the reaction: beta-nicotinamide D-riboside + ATP = beta-nicotinamide D-ribonucleotide + ADP + H+.
Identifier: GO:0050262
Synonyms: nicotinamide riboside kinase activity
Parent terms: is a kinase activity; is a phosphotransferase activity, alcohol group as acceptor
